# endoplasmic reticulum unfolded protein response

Organism: Mus musculus
Source: miEAA, miRPathDB GO Biological process mature

microRNAs (1):
mmu-miR-33-5p
